Set: TG(14:0/22:5(4Z,7Z,10Z,13Z,16Z)/22:2(13Z,16Z))
Species: Homo sapiens
Database: Harmonizome dataset HMDB Metabolites of Enzymes
Link: http://www.hmdb.ca/metabolites/HMDB42741
Set type: metabolite
Association: protein-metabolite associations by manual literature curation
Measurement: association by literature curation

Genes (34):
- CES1 (carboxylesterase 1)
- LIPG (lipase G, endothelial type)
- APOE (apolipoprotein E)
- MTTP (microsomal triglyceride transfer protein)
- LPL (lipoprotein lipase)
- APOB (apolipoprotein B)
- LIPA (lipase A, lysosomal acid type)
- PNPLA4 (patatin like domain 4, phospholipase and triacylglycerol lipase)
- PLB1 (phospholipase B1)
- MGLL (monoglyceride lipase)
- CPT1B (carnitine palmitoyltransferase 1B)
- MOGAT3 (monoacylglycerol O-acyltransferase 3)
- CEL (carboxyl ester lipase)
- LIPC (lipase C, hepatic type)
- LIPF (lipase F, gastric type)
- P4HB (prolyl 4-hydroxylase subunit beta)
- APOC3 (apolipoprotein C3)
- PNLIPRP2 (pancreatic lipase related protein 2 (gene/pseudogene))
- DGAT2 (diacylglycerol O-acyltransferase 2)
- MOGAT1 (monoacylglycerol O-acyltransferase 1)
- CETP (cholesteryl ester transfer protein)
- MOGAT2 (monoacylglycerol O-acyltransferase 2)
- CPT1A (carnitine palmitoyltransferase 1A)
- APOA5 (apolipoprotein A5)
- PNLIP (pancreatic lipase)
- DGAT1 (diacylglycerol O-acyltransferase 1)
- PNPLA3 (patatin like domain 3, 1-acylglycerol-3-phosphate O-acyltransferase)
- APOA1 (apolipoprotein A1)
- CD36 (CD36 molecule (CD36 blood group))
- SLC27A1 (solute carrier family 27 member 1)
- CPT2 (carnitine palmitoyltransferase 2)
- APOA4 (apolipoprotein A4)
- PNLIPRP1 (pancreatic lipase related protein 1)
- LIPE (lipase E, hormone sensitive type)
